3-beta-hydroxysteroid dehydrogenase [NAD(P)+]/C4-decarboxylase activity
Danio rerio, Gene Ontology annotations

Catalysis of the reaction: a 3-beta-hydroxysteroid-4-alpha-carboxylate + NADP+ = a 3-oxosteroid + CO2 + NADPH.

Identifier: GO:0000252
Synonyms: 3beta-hydroxy-4beta-methyl-5alpha-cholest-7-ene-4alpha-carboxylate:NAD(P)+ 3-oxidoreductase (decarboxylating); C-3 sterol dehydrogenase (C-4 sterol decarboxylase) activity
Parent terms: is a steroid dehydrogenase activity, acting on the CH-OH group of donors, NAD or NADP as acceptor
Aspect: molecular function
Evidence codes: IEA electronic annotation

Genes annotated directly (1):
- nsdhl (NAD(P) dependent 3-beta-hydroxysteroid dehydrogenase NSDHL): enables, IEA
